# PMC2174913__F2

Organism: Homo sapiens
Source: Harmonizome dataset PFOCR Pathway Figure Associations 2023
Set type: pathway

Checkpoints activated upon rereplication (Pathway Figure Optical Character Recognition, )

Genes (9):
FANCD2, BRCA1, ATRIP, CDC25C, RAD17, ATM, CDK1, CDK2, ATR

Study: PMC2174913
Link: https://pfocr.wikipathways.org/figures/PMC2174913__F2.html
